Set: catenin complex (GO:0016342)
Species: Danio rerio
Database: FishEnrichr library GO Cellular Component 2018
Set type: genes annotated to a Gene Ontology cellular component

Genes (28):
cdh1, cdh10a, cdh11, cdh12a, cdh13, cdh15, cdh16, cdh17, cdh18a, cdh18b, cdh19, cdh2, cdh26, cdh27, cdh28, cdh31, cdh4, cdh5, cdh6, cdh7a, cdh8, ctnna1, ctnnb1, ctnnb2, jupa,
jupb, LOC100329245, si:dkey-30c15
